establishment of mitotic spindle localization
Caenorhabditis elegans, Gene Ontology annotations

The cell cycle process in which the directed movement of the mitotic spindle to a specific location in the cell occurs.

Identifier: GO:0040001
Synonyms: establishment of mitotic spindle localisation; mitotic spindle positioning; mitotic spindle positioning or orientation; spindle positioning involved in mitotic cell cycle
Parent terms: is a establishment of spindle localization; is a microtubule cytoskeleton organization involved in mitosis
Child terms with annotated genes: establishment of mitotic spindle orientation (44)
Aspect: biological process
Evidence codes: IBA biological aspect of ancestor; IEA electronic annotation; IGI genetic interaction; IMP mutant phenotype; NAS non-traceable author statement

Genes annotated directly (20):
- csn-3 (COP9 signalosome complex subunit 3): involved in, IMP PMID:12781129
- dcn-1 (Defective in cullin neddylation protein 1): involved in, IMP PMID:15988528
- mes-1 (Protein mes-1): involved in, IMP PMID:11003841
- cls-3 (Protein CLASP-3): involved in, IGI with cls-2 PMID:22613359; IBA; IEA
- pab-1 (Polyadenylate-binding protein): involved in, IMP PMID:27689799
- let-711 (CCR4-NOT transcription complex subunit let-711): involved in, IMP PMID:9477332
- pph-6 (Serine/threonine-protein phosphatase 6 catalytic subunit): involved in, IMP PMID:20040490
- saps-1 (Serine/threonine-protein phosphatase 6 regulatory subunit): involved in, IMP PMID:20040490
- atx-2 (Ataxin-2 homolog;Sm domain-containing protein): involved in, IMP PMID:27689799
- par-6 (Partitioning defective protein 6): involved in, IGI with cdc-42 PMID:11412997
- zyg-8 (Serine/threonine-protein kinase zyg-8): involved in, IMP PMID:11702948
- F01G10.5 (HOOK_N domain-containing protein): involved in, IBA
- gpr-2 (G-protein regulator 2): involved in, NAS PMID:12730122
- lin-5 (Spindle apparatus protein lin-5): involved in, NAS PMID:12730122; IMP PMID:25833711; IBA
- cls-2 (Protein CLASP-2;TOG domain-containing protein): involved in, IGI with cls-3 PMID:22613359; IGI with cls-1 PMID:22613359; IMP PMID:22613359; IBA; 1 more
- H05L14.3 (RING-type domain-containing protein): involved in, IBA
- par-3 (PDZ domain-containing protein;Partitioning defective protein 3): involved in, IGI with UniProtKB:Q21610 PMID:8521491
- cdc-42 (Cell division control protein 42 homolog): involved in, IGI with par-6 PMID:11412997
- gpr-1 (G-protein regulator 1): involved in, NAS PMID:12730122
- cls-1 (Protein CLASP-1): involved in, IGI with cls-2 PMID:22613359; IBA; IEA

Complexes and other annotated entities (1):
- gpr-1-gpr-2-lin-5 complex: involved in, NAS PMID:12730122

Further genes annotated to more specific terms (42):
ags-3, bar-1, ced-1, ced-10, ced-12, ced-6, ced-7, dnc-1, dnc-2, dsh-1, dsh-2, egl-20, gad-1, gpa-16, gpb-1, gsk-3, hmp-2, hmr-1, let-99, lis-1, mel-26, mig-14, mig-5, mls-2, mom-2,
mom-5, npp-1, npp-11, npp-13, npp-3, npp-4, nud-2, ooc-3, par-5, ppfr-1, R07E4.1, skr-2, src-1, tba-1, tba-2, ubxn-2, wrm-1
